# zinc ion import into organelle

Organism: Candida parapsilosis CDC317
Source: Gene Ontology annotations
Aspect: biological process
Evidence codes: IEA electronic annotation

The directed import of zinc(2+) from the cytosol, across an organelle membrane, into the organelle.

Genes annotated directly (2):
- CPAR2_212100 (Zn(2+) transporter): acts upstream of or within, IEA
- CPAR2_403020 (Zn(2+) transporter): acts upstream of or within, IEA

Identifier: GO:0062111
Parent terms: is a zinc ion transmembrane transport
Child terms with annotated genes: zinc ion import into endoplasmic reticulum (1); zinc ion import into Golgi lumen (1)
